# BRISC complex

Organism: Homo sapiens
Source: Gene Ontology annotations
Aspect: cellular component
Evidence codes: IBA biological aspect of ancestor; IDA direct assay; IEA electronic annotation; IPI physical interaction; NAS non-traceable author statement

A protein complex that contains the FAM175B/ABRO1, BRCC3/BRCC36, BRE/BRCC45 and MERIT40/NBA1 proteins, and specifically cleaves K63-linked polyubiquitin chains.

Genes annotated directly (5):
- ABRAXAS2 (abraxas 2, BRISC complex subunit): part of, IDA PMID:19214193; IDA PMID:24075985; IPI PMID:31253574; NAS PMID:31253574
- BABAM1 (BRISC and BRCA1 A complex member 1): part of, IDA PMID:19214193; IDA PMID:24075985; IPI PMID:31253574; NAS PMID:31253574; 2 more
- BABAM2 (BRISC and BRCA1 A complex member 2): part of, IDA PMID:19214193; IDA PMID:24075985; IPI PMID:31253574; NAS PMID:31253574; 1 more
- BRCC3 (BRCA1/BRCA2-containing complex subunit 3): part of, IDA PMID:19214193; IDA PMID:24075985; IPI PMID:31253574; NAS PMID:31253574; 2 more
- SHMT2 (serine hydroxymethyltransferase 2): part of, IDA PMID:24075985; IPI PMID:31253574

Identifier: GO:0070552
Parent terms: is a nuclear protein-containing complex
